# GOBP_POSITIVE_REGULATION_OF_FIBROBLAST_PROLIFERATION

Organism: Homo sapiens
Source: MSigDB 2026.2.Hs, GO biological process

positive regulation of fibroblast proliferation

Members (40):
- ABL1 (ABL proto-oncogene 1, non-receptor tyrosine kinase)
- AGT (angiotensinogen)
- AQP1 (aquaporin 1 (Colton blood group))
- BMI1 (BMI1 proto-oncogene, polycomb ring finger)
- BTC (betacellulin)
- CCNA2 (cyclin A2)
- CD74 (CD74 molecule)
- CDC6 (cell division cycle 6)
- CDK4 (cyclin dependent kinase 4)
- CDK6 (cyclin dependent kinase 6)
- CDKN1A (cyclin dependent kinase inhibitor 1A)
- DDR2 (discoidin domain receptor tyrosine kinase 2)
- DHX9 (DExH-box helicase 9)
- E2F1 (E2F transcription factor 1)
- EGFR (epidermal growth factor receptor)
- EREG (epiregulin)
- FBLN1 (fibulin 1)
- FN1 (fibronectin 1)
- GAS6 (growth arrest specific 6)
- HTN3 (histatin 3)
- IGF1 (insulin like growth factor 1)
- IL13 (interleukin 13)
- LIG4 (DNA ligase 4)
- MIF (macrophage migration inhibitory factor)
- MIR17 (microRNA 17)
- MYB (MYB proto-oncogene, transcription factor)
- MYC (MYC proto-oncogene, bHLH transcription factor)
- PDGFA (platelet derived growth factor subunit A)
- PDGFB (platelet derived growth factor subunit B)
- PDGFC (platelet derived growth factor C)
- PDGFD (platelet derived growth factor D)
- PDGFRA (platelet derived growth factor receptor alpha)
- PLA2G1B (phospholipase A2 group IB)
- PML (PML nuclear body scaffold)
- S100A6 (S100 calcium binding protein A6)
- SIRT6 (sirtuin 6)
- SPHK1 (sphingosine kinase 1)
- WNT1 (Wnt family member 1)
- WNT2 (Wnt family member 2)
- WNT5A (Wnt family member 5A)

Exact source: GO:0048146
